regulation of Wnt signaling pathway (GO:0030111)
Mus musculus, miEAA, GO Annotations indirect mature

microRNAs (58):
mmu-miR-10a-5p mmu-miR-10b-5p mmu-miR-1192 mmu-miR-1195 mmu-miR-1199-5p mmu-miR-124-3p mmu-miR-1249-3p mmu-miR-149-5p mmu-miR-16-5p mmu-miR-17-5p mmu-miR-181a-5p mmu-miR-185-5p mmu-miR-1912-3p mmu-miR-1954 mmu-miR-19b-3p mmu-miR-223-3p mmu-miR-24-3p mmu-miR-26b-5p mmu-miR-297a-5p mmu-miR-297b-3p mmu-miR-3082-5p mmu-miR-3089-5p mmu-miR-30a-5p mmu-miR-30b-5p mmu-miR-30c-5p
mmu-miR-30d-5p mmu-miR-30e-5p mmu-miR-3105-3p mmu-miR-329-3p mmu-miR-339-5p mmu-miR-3473a mmu-miR-362-3p mmu-miR-384-5p mmu-miR-448-3p mmu-miR-449a-5p mmu-miR-466a-3p mmu-miR-466d-3p mmu-miR-466e-3p mmu-miR-466f-3p mmu-miR-466n-3p mmu-miR-466q mmu-miR-467f mmu-miR-467g mmu-miR-495-3p mmu-miR-544-3p mmu-miR-665-3p mmu-miR-669c-3p mmu-miR-669f-3p mmu-miR-669i mmu-miR-669j
mmu-miR-669m-3p mmu-miR-706 mmu-miR-709 mmu-miR-741-3p mmu-miR-758-3p mmu-miR-7b-5p mmu-miR-802-5p mmu-miR-882
